Organism: Sus scrofa
Source: Gene Ontology annotations
Aspect: molecular function
Evidence codes: IEA electronic annotation

Genes annotated directly: enables, IEA (4):
CHAF1A, TRIM28, NIPBL, ATRX

GO term: chromo shadow domain binding
Binding to a chromo shadow domain, a protein domain that is distantly related, and found in association with, the chromo domain.
Identifier: GO:0070087
Synonyms: chromoshadow domain binding
Parent terms: is a protein domain specific binding
